Organism: Homo sapiens
Source: Enrichr library Rare Diseases AutoRIF ARCHS4 Predictions
Set type: genes associated with a disease
Resource: https://amp.pharm.mssm.edu/geneshot/

Genes (200):
PURB, NSD1, ACVR1B, LARP1, KCTD3, CEMIP2, CDH1, NUFIP2, ADCY6, MMP15, HDLBP, SMARCD1, ANO6, ARL5B, PANK3, SMG5, HUWE1, CKAP5, LMNB1, HNRNPU, B4GALT5, MUC13, AFF4, ABL1, ENTPD8,
EIF4G1, NCKAP1, PTPRH, ERBB3, CTNND1, SP3, MGAT4B, GANAB, GPA33, PTPN11, CDC42BPB, NUP205, MYO5B, TRRAP, FUBP3, MYO1A, SP1, CDHR2, HNF4A, PRSS8, NHERF4, NOP9, GCN1, HDGF, ATP1A1,
NUP153, HECTD1, CAPRIN1, SEC16A, LGALS4, ADIPOR2, DDX17, FAM168B, CES2, SLK, UGGT1, ATP8B1, MIB1, KPNB1, MYH14, EPS8L3, PLCB3, RNF169, SNRNP200, AFDN, ARHGEF12, PRKDC, DYNC1H1, NR1H4, NSD2,
KRT20, ARHGEF5, YAP1, PRPF8, USP24, CASK, PRRC2B, BLTP2, STRN, CCDC6, USP7, CGN, ESRP1, UBFD1, ARHGEF16, NEO1, CLDN7, PTPRF, SFPQ, NECTIN2, AOC1, CMTM4, MISP, NR1I2, ARFGEF2,
LRPPRC, IPO7, POF1B, PTPRK, KIF5B, TMEM54, SLC39A7, TSPAN8, SELENOP, CD2AP, SLC39A14, ST14, KHSRP, TMPO, ZFP91, TCF20, IPO5, GTF2I, OSBP, EIF4B, UBE3C, KDM3B, FCGBP, ARHGAP35, DOCK1,
CANT1, CNOT1, GNA11, DAG1, ZCCHC14, HNRNPA3, TRIP12, TNPO1, VIL1, UBR4, TJP2, KDM5C, DIDO1, CSDE1, NUCKS1, CLTC, CHD4, NHSL3, DDX42, TRIO, STK24, MAPK6, LRP5, LGR4, MOGAT2,
GPR107, MYO1D, CDHR5, SELENOI, GTF3C1, XPO1, HNRNPL, ZDHHC20, FABP1, HS2ST1, ZDHHC5, SHROOM3, RANBP2, PHGR1, UBQLN1, UBP1, CLRN3, MED13, ISX, RAD23B, PIP5K1A, MLEC, ATP13A3, CLCA1, TASOR2,
MEP1A, HEPH, TM9SF3, SH3D19, GUCY2C, CDX1, HSD11B2, RALGAPB, DDB1, HNRNPUL1, CDX2, VAV2, CTNNA1, ARHGEF11, CDH17, PLS1, APH1A, NFE2L1, ADGRL2, DVL3, CANX, PRR15L, UBR5, ZNF664, DSG2

Set: Hooft disease
